Gene set: PMC8209618-CAM4-10-3839-s001.docx-2-EGFR EGFR
Species: Homo sapiens
Database: Enrichr library Rummagene kinases
Study: PMC8209618
Set type: gene sets mined from supplementary tables of open-access papers
Resource: https://rummagene.com/

Genes (24):
EML4 EP300 EP400 EPHA3 EPHA7 EPHB1 EPHB4 EPHB6 ERBB2 ERBB3 ERBB4 ERCC1 ERCC2 ERCC3 ERCC4 ERCC5 ERG ESR1 ETS1 ETV1 ETV4 ETV6 EXT1 EXT2
